Organism: Arabidopsis thaliana
Source: Gene Ontology annotations
Aspect: biological process
Evidence codes: IMP mutant phenotype

Genes annotated directly (1):
- FACT (HXXXD-type acyl-transferase family protein): acts upstream of or within, IMP PMID:22797656

GO term: alkyl caffeate ester biosynthetic process
The chemical reactions and pathways resulting in the formation of ester derivatives of alkyl caffeate.
Identifier: GO:0090431
Synonyms: alkyl caffeate ester anabolism; alkyl caffeate ester biosynthesis; alkyl caffeate ester formation; alkyl caffeate ester synthesis
Parent terms: is a catechol-containing compound biosynthetic process; is a cinnamic acid ester biosynthetic process
